# antennal lobe glomerulus VC4

Organism: Drosophila melanogaster
Source: FlyBase phenotype annotations (phenotypic class, or the anatomical structure affected)

Ventro-central antennal lobe glomerulus of the adult antennal lobe.

Genes whose perturbation gives this phenotype (1):
- mam (mastermind): mam<k1514> PMID:17220884

Identifier: FBbt:00007366
Synonyms: antennal glomerulus VC4
Parent terms: is a adult olfactory antennal lobe glomerulus
